Set: endocervical
Species: Homo sapiens
Database: Harmonizome dataset GeneRIF Biological Term Annotations
Set type: biological term
Association: gene-biological term associations from literature-supported statements describing functions of genes
Measurement: association by literature curation

Genes (22):
- CA9 (carbonic anhydrase 9)
- CCR5 (C-C motif chemokine receptor 5)
- CDKN2A (cyclin dependent kinase inhibitor 2A)
- CEACAM5 (CEA cell adhesion molecule 5)
- CXCL8 (C-X-C motif chemokine ligand 8)
- DEFA5 (defensin alpha 5)
- ESR1 (estrogen receptor 1)
- FSCN1 (fascin actin-bundling protein 1)
- GNAS (GNAS complex locus)
- MUC1 (mucin 1, cell surface associated)
- MUC16 (mucin 16, cell surface associated)
- MUC4 (mucin 4, cell surface associated)
- MUC5AC (mucin 5AC, oligomeric mucus/gel-forming)
- NKX2-1 (NK2 homeobox 1)
- PAX2 (paired box 2)
- PDX1 (pancreatic and duodenal homeobox 1)
- PGR (progesterone receptor)
- STK11 (serine/threonine kinase 11)
- TFF1 (trefoil factor 1)
- TFF2 (trefoil factor 2)
- TLR4 (toll like receptor 4)
- VIM (vimentin)
